microRNA set: Spine
Species: Homo sapiens
Database: miEAA, miRWalk Organs mature

microRNAs (3):
- hsa-miR-10a-5p
- hsa-miR-125b-5p
- hsa-miR-132-3p
